# positive regulation of circulating fibrinogen levels

Organism: Macaca mulatta
Source: Gene Ontology annotations
Aspect: biological process
Evidence codes: IEA electronic annotation

Any process that increases the quantity of fibrinogen circulating in the bloodstream.

Genes annotated directly (1):
- B4GALT1 (beta-1,4-galactosyltransferase 1): involved in, IEA

Identifier: GO:0061755
Parent terms: is a regulation of circulating fibrinogen levels
